Organism: Homo sapiens
Source: Enrichr library DisGeNET
Set type: genes associated with a disease
Resource: https://www.disgenet.org

Genes (10):
BDNF, DLG1, DNMT3B, EGF, GSK3B, NDUFS1, NDUFS2, NOTCH4, SNRNP70, SOX10

Gene list: Early onset schizophrenia
